Organism: Rattus norvegicus
Source: miEAA, KEGG mature

microRNAs (2):
- rno-miR-23a-3p
- rno-miR-500-3p

microRNA set: Taurine and hypotaurine metabolism
